ovigerous cord
Mus musculus, Alliance of Genome Resources curated wild-type expression

Identifier: EMAPA:31058
Parent terms: part of ovary
Child terms with annotated genes: oocyte (1641); pre-granulosa cell (12)
Aspect: anatomical structure
Further genes annotated only to more specific terms: 1642

Genes expressed here (7):
- Krt8 (keratin 8): (TS26, immunohistochemistry) PMID:9810706
- Col1a1 (collagen, type I, alpha 1): (TS26, immunohistochemistry) PMID:31100714
- Sox9 (SRY (sex determining region Y)-box 9): (TS26, immunohistochemistry) PMID:13679320
- Col1a2 (collagen, type I, alpha 2): (TS26, immunohistochemistry) PMID:31100714
- Gcna (germ cell nuclear acidic protein): (TS26, immunohistochemistry) PMID:12629678
- Krt19 (keratin 19): (TS26, immunohistochemistry) PMID:9810706
- Casp3 (caspase 3): (TS26, immunohistochemistry) PMID:31100714
